# catechol oxidase activity

Organism: Homo sapiens
Source: Gene Ontology annotations
Aspect: molecular function
Evidence codes: TAS traceable author statement

Catalysis of the reaction: 2 catechol + O2 = 2 1,2-benzoquinone + 2 H2O. This reaction catalyzes exclusively the oxidation of catechols (i.e., o-diphenols) to the corresponding o-quinones.

Genes annotated directly (1):
- TYRP1 (tyrosinase related protein 1): enables, TAS

Identifier: GO:0004097
Synonyms: catecholase; diphenol oxidase activity; o-diphenol oxidoreductase; o-diphenolase activity
Parent terms: is a monooxygenase activity; is a oxidoreductase activity, acting on diphenols and related substances as donors, oxygen as acceptor
